Descending aortic dissection
Homo sapiens, DisGeNET, all sources

UMLS: C4022878
Class: Disease or Syndrome

Score 0.1 to 0.3 (15):
ACTA2, ELN, FBN1, FOXE3, LOX, SMAD3, MAT2A, MYH11, MYLK, PRKG1, TGFB2, TGFB3, TGFBR1, TGFBR2, MFAP5
